Organism: Homo sapiens
Source: ChEA3 tissue library, lymphatic
Content: genes co-expressed with the factor in samples of this tissue

Co-expressed genes (300):
CTD-2554C21.1, RP11-47G11.2, SETP5, RPS7P11, NIF3L1, C19orf48P, FSD2, ZGPAT, TLR8, NPM1P14, SCUBE2, NDUFS7, RABGGTB, PPP1R14D, ABC13-47656900H15.1, HES7, AP3B2, EEF1A1P5, CDC5L, DKC1, TRO, TEX101, SCAND3, MPP4, CSKMT,
PRSS27, RP11-701H24.9, EXD1, TMEM107, RANBP1, CCDC27, IL6R, CTC1, RACK1, GRAMD4P3, ATP5MK, EFL1P1, SIAE, RPS10P3, RP1-232L22__B.1, MAGED4, GAPDHP68, RP11-210K20.6, PHB2, EXTL3, RPL21P122, FBXW2, CFAP157, EFCAB10, RP1-303A1.1,
UST, ZNF736P8Y, RP11-510I21.1, SLC25A6P6, RP11-215G15.4, TRAF6P1, PTGES3P3, PABPC1P10, AAK1, CNN3P1, IGHV3OR16-12, IGHV3-52, TMEM170B, AP000721.4, XXBAC-B562F10.12, RP11-514O12.4, RP4-791C19.1, RP5-935K16.2, HNRNPA1P12, NCAPD2P1, AC016716.1, RP11-51L5.7, RP11-314A15.2, AC020983.5, RP3-514P16.1,
RP11-428G5.4, RNF5P1, U91328.2, RPS7P14, CTD-2192J16.24, SLC25A41, CXorf58, FAM27E3, CTB-134H23.2, AC007041.2, PMS2P11, RP11-435F17.1, CH507-42P11.1, RP11-347H15.2, RP11-231C18.3, RP11-466F5.9, AC012066.1, AEBP2, MIGA1, MYCBPAP, CTAGE15, TAF1D, DDX10P2, RPL21, NBPF17P,
SRP68, COX7C, ACP2, NRADDP, PPP1R42, DMRTC1, AC007040.11, EIF2S3B, AC019070.1, ZNF106, RARB, CCAR1, TMPRSS12, UBE2L5, GNL3, PCARE, HSFX1, RPL23A, JPH4, AC008268.2, RPL12P8, RP11-791G16.2, RP11-212P7.1, DORIP1, UFSP1,
NACC2, RP5-994D16.12, GAPDHP1, ARMC3, ZMYM2, MBOAT4, RBMX, TMC5, HPS6, MS4A7, ASZ1, ALG9, SERBP1P5, CDNF, CTB-52I2.4, CDC20P1, YWHAZP3, RP11-680E19.1, ASB18, AMIGO3, FBXW4P1, LRRC4, RP11-729L2.2, CDS2, CTD-2651B20.5,
DPP9, ARSG, ZNF101P2, ADCY3, EIF4A2, KRT42P, FASTKD4, MSNP1, IGF1R, IGHV3-72, C12orf57, RNF24, BLTP3A, CLCN3P1, RPS11P6, CCDC38, NOP56, ETV2, RP5-994D16.11, CIMAP1A, STMND1, AC018755.16, ST8SIA4, UBAP2L, TAS2R64P,
DNAAF6, GOLGA8S, RPL7P21, SLC36A1, VPS25, RP11-15G8.1, DMRTC1B, NOP58, CUL3, JKAMP, WDR37, ZC3HAV1, CHRNE, AC004386.4, KCNJ5-AS1, MS4A6A, LAMA2, KLF15, IGHV4-28, PIPSL, FAM110B, C19orf44, PLPP2, YIPF6, NR2C2,
RP11-340I6.6, CTD-2319I12.10, EMC3-AS1, NOL9, IL10RB, C1orf56, SLC38A6, SOS2, PDK3, RP11-1348G14.1, RNF39, AP5B1, ASB1, ABHD5, CTAGE8, GPR173, TRIM25, IL5RA, CYP2W1, RP11-77K12.1, PGLYRP1, KCNJ14, LURAP1, ENPEP, B3GNT2P1,
KRTAP2-5P, RP11-402D21.3, RP11-373F14.2, UBL5P1, HIGD1AP2, CRYGGP, CYCSP27, RP11-31A23.1, RP11-16O13.1, MRPS17P3, RP11-360K13.2, AC008173.1, RP11-24P24.1, UBA52P9, RP11-433B3.1, PIGPP2, NDUFB4P4, RP5-1051D14.2, RP11-344N17.13, CTA-21C21.1, CTC-281M20.3, RPL23AP76, ZNF114P1, AC007557.5, AC062016.3,
AC097463.2, RP11-401E14.3, RP11-639F1.1, DEFB108A, RP11-160K17.1, RP1-43O17.1, RP1-90J20.10, RP11-26F2.2, RP11-370P15.1, SERPINA7P1, PRRC2CP1, GRPEL2P1, RP11-651H2.1, TIMM9P3, AC005794.1, AC009237.6, IGKV2-38, RP5-866L20.2, AC007064.22, FAM90A21P, RP11-2P2.1, RP11-50O21.1, RP11-536C10.22, GNG5P1, RP11-19P22.2,
SEPTIN2P1, RP6-14C6.3, CTD-2526L21.2, YWHAEP4, CTB-60E11.12, RP11-1081L13.5, MRPS16P3, AC013442.1, AC010518.3, OR7A18P, RP11-552J9.14, CTD-2526A2.6, RP11-716D19.1, RP11-356K22.1, CRIPTOP1, H2ACP1, PNPLA4P1, RP11-768G3.1, RP11-449I17.9, RP11-272M24.2, COX5BP8, RP11-809F4.4, RP11-393M18.5, AF254982.2, RP5-905H7.4

Transcription factor: PRMT3 (protein arginine methyltransferase 3)
